protein-DNA complex
Candida parapsilosis CDC317, Gene Ontology annotations

A macromolecular complex containing both protein and DNA molecules.

Identifier: GO:0032993
Synonyms: DNA-protein complex
Parent terms: is a protein-containing complex
Child terms with annotated genes: telomere cap complex (1); nucleosome (10); replisome (3)
Aspect: cellular component
Evidence codes: IEA electronic annotation

Genes annotated directly (1):
- CPAR2_406980 (DNA-3-methyladenine glycosylase II): part of, IEA

Further genes annotated to more specific terms (14):
- CPAR2_107090 (uncharacterized protein)
- CSE4 (centromeric DNA-binding histone H3-like protein)
- HHF1 (histone)
- HHF22 (histone)
- HHO1 (histone)
- HHT1 (Hht1p)
- HHT2 (histone)
- HHT21 (Hht21p)
- HTA2 (histone H2A)
- HTA3 (histone H2AZ)
- HYS2 (DNA-directed DNA polymerase delta subunit)
- POL3 (DNA-directed DNA polymerase delta)
- POL32 (DNA polymerase delta subunit)
- TEN1 (Ten1p)
